ZNF487 (zinc finger protein 487)
Homo sapiens, ChEA3 tissue library, endocrine glands

Content: genes co-expressed with the factor in samples of this tissue

Co-expressed genes (300):
ACSBG1, CYP1A2, AC074141.3, IBA57, TRAPPC6B, RP11-791G16.2, ICAM4, SOX6, AC019129.1, AIRE, RPLP0P7, UBBP5, H1-12P, ABCC13, GPR22, CCDC174, PAX4, ARIH2OS, VWCE, HMBS, KLHL34, NLRP8, VCF2, PHOSPHO1, RPL7P24,
SACK1E, RP13-130D24.1, BPGM, SDE2, GYPB, HIGD1AP16, EPB42, RHAG, SDCBPP3, SMIM5, OPRM1, CR1L, RP11-347H15.5, RAD17P1, CT47A12, ARG1, CCRL2, RP11-42O15.2, ZNF560, RP11-700F16.2, CIBAR1P1, CA8, HNRNPA1P41, TRIM10, COPS8P2,
CT45A6, CD46P1, RP11-428F18.2, TSPO2, GS1-542M4.3, RP11-76H14.2, MEIKIN, RP11-363H12.1, RP11-47F1.1, PTGES3P3, RPL12P30, SEMG2, SLC25A38P1, MTCYBP22, BTNL2, PDCL2, CLIC4P1, VN1R48P, NOL4, AC004019.10, TRBV5-1, AC074121.4, AC136612.1, SMIM45, ELOBP1,
CTD-2313D3.1, FRG1FP, TCP11L2, SPTA1, ACTG1P21, IPO8P1, EEF1A1P27, IL12RB1, H3C4, PPIAP31, FTLP15, NFE2, ZNF746, SERPINI1, CCDC13, DMRTB1, SLC17A4, NKPD1, IQCF1, GPHA2, CTC-756D1.1, RPL30P4, ESX1, ST6GALNAC1, EFCAB8,
GRAP2, LINC03040, RNF19A, MOSPD1, RP11-350E12.5, AL513412.1, CAGE1, HHLA1, TRIM23, RP11-364B6.2, TMCO5B, PIM1, ZMYM6, AC005086.1, RP11-64D22.1, RP11-147K6.1, LYL1, SLC8A2, AC007040.11, ELOA2, FTH1P11, GYPA, SLC22A4, FTH1P20, CCNYL2,
HBM, CRIP3, MOG, PCDHA4, ANKRD7, BTF3L4P2, USP15, RP11-55K22.2, PYY, ABCG2, MIGA1, RP11-1018J11.1, SOX15, RP1-99E18.2, RP1-102E24.1, RPL13AP25, NPM1P39, PKIB, FTLP6, RP11-548H18.2, NDUFB4P11, TMCC2, GSKIP, BMP2K, RP11-402J6.3,
SMIM1, NLRP7, RSRC2, GIP, DYDC2, RPLP1P6, TMEM200B, OSBP2, CNIH4, RP11-134E15.2, AL135787.1, TBCC, ZNF581, BHMT, ACTBP1, CTD-3092A11.1, ARL4AP1, DUSP11, ZCWPW1, MFSD2B, HIGD1A, DPM2, ERMAP, ERICH3, MED21,
KLB, ZNF517, DPCD, RP11-270C12.3, CCDC66, ZNF732, GATA1, DYNC1LI1, RP11-468E2.4, AHSP, MED23, AL031664.1, CISD2, ZNF23, GPR146, RSPH9, NPM1P25, USP32P1, HOXB5, H2AZP3, FBXO30, PCDHGA8, RNF8, ELAVL3, SERPINB5,
AC092155.1, OR8B5P, ZNRD2, ZNF836, RP11-61N20.3, ABC13-47656900H15.1, TCEAL6, SIRT7, FAM182B, MRPL37, OR4A14P, ATG2B, SEPSECS, NMUR1, H2BC19P, HOXB13, CLDN15, TNFSF14, ASAH2, SLC4A1, MORN4, RP11-82H13.2, TUBE1, RP11-254A17.1, SPATA33,
CDH8, NPFF, SULT1C5P, FAM106A, RP11-79P5.10, ARHGEF39, USP6, ACHE, ACTL11P, MAU2, RP11-218E15.1, SORBS1, ANKRD9, E2F3P2, SMG1P4, MOB1B, MLLT3, HERC2P9, TPRXL, MYH7B, ZNF569, PRDM5, AP003419.11, ATP6V1B1, RPL13AP5,
KRIT1, ZNF546, TMIE, USP32P2, RPS3AP25, HBQ1, ERICH1, STAG3L2, NWD1, CTC-340A15.1, DCUN1D1, ACSL6, DCAF12, ZNF578, GID8, CEP95, RP11-36C20.1, GABARAPL2, RP13-492C18.2, RBM22, TUBBP6, RP3-507I15.1, CEACAM22P, GYPE, TAT,
SGTB, YIF1A, TESPA1, SLC25A40, CYP4X1, RPL21P122, WDR46, RNF139, GAB1, EMSY, CNGB1, RP11-571F15.2, FAM162B, TESC, DCK, CHURC1, GRIN2B, AVIL, FECH, CCDC27, NPRL3, COL19A1, ELOF1, CASP14, ADCK1
